GeneRIF Biological Term Annotations
Organism: Homo sapiens
Source: Harmonizome
Statements describing functions of genes distilled from biomedical publications

ADAM10, PCDHGC3 (pcdh)
PRKCD, TP53, VHL (pkcd)
KLKB1, KNG1, SERPING1 (angiodema)
APC, AURKA, MDM2, RB1, TSC2 (angiofibromas; Angiofibroma consist of many often dilated vessels. (Human Phenotype Ontology, HP_0010615))
COL6A1, COL6A2, COL6A3 (bethlem)
CHI3L1, SERPINE1 (prominence)
MIR150, MIR3940 (mir39405p)
SOCS3, STAT1, STAT3 (pstat13)
APOA1, F5, F7, JAK2, MTHFR, VIM (chiari)
ATXN3, VCP, YOD1 (p97associated)
CTBP1, HDGF, SMYD1 (smyd1; SET and MYND domain containing 1.  (NCBI Entrez Gene Database, 150572))
CD55, CD59, XCL1 (lymphocytopenia)
MYC, POU5F1, SOX2 (passaged)
CD27, IL18BP (hemophagocytosis; Phagocytosis by macrophages of erythrocytes, leukocytes, platelets, and their precursors in bone marrow and other tissues. (Human Phenotype Ontology, HP_0012156))
SSTR1, SSTR2 (orbits)
NPPA, SLC5A9 (glc)
POGZ, PSIP1 (dde)
BRCA2, CETN2, EID1, PCID2, TREX2 (pcid2; PCI domain containing 2. PCID2 is expressed in immature and early-stage B lymphocytes and regulates expression of the mitotic checkpoint protein MAD2 (MAD2L1; MIM 601467) (Nakaya et al., 2010 [PubMed 20870947]).[supplied by OMIM, Jan 2011] (NCBI Entrez Gene Database, 55795))
CTLA4, LMNA, MIR155, MIR196B (hepatis)
COL1A2, MAZ, PTH1R, PTH2R, PTHLH (pthr1)
CLDN6, FBN2, RBP1, RBP4, TFPI2, TMEFF2 (fbn2; fibrillin 2. The protein encoded by this gene is a component of connective tissue microfibrils and may be involved in elastic fiber assembly. Mutations in this gene cause congenital contractural arachnodactyly. [provided by RefSeq, Jul 2008] (NCBI Entrez Gene Database, 2201))
FGF23, GALNT3, KL, NOS3, PTH, SPP1 (hyperphosphatemia)
NFKB1, TNFRSF11A, TNFRSF11B, TNFSF11 (expansile)
CDH1, CTNNB1, NF2, SSTR2, VEGFA (meningothelial)
NFATC4, VLDLR, XPC (simplification)
SLCO2A1, TRB (pgt)
MIR143, MIR145 (mirs143)
ESR1, ESR2 (herbs)
GZMB, SET (pp2aset)
MIR372, MIR373, NFIB (mirs372373)
